# hsa-miR-4661-5p

Organism: Homo sapiens
Source: Harmonizome dataset TargetScan Predicted Conserved microRNA Targets
Set type: microRNA
Association: target gene-microRNA associations predicted using conserved miRNA seed sequences
Measurement: association by computational motif search

Genes (119):
CCNB1, RAPGEF5, SPIN1, NCOA4, CBL, SAR1B, RASGEF1A, TSPAN6, BATF3, SNAP25, VPS37A, CTNNBL1, REXO2, MSANTD4, ODF2L, STXBP1, ACTR3, MSL1, DNALI1, MR1, CNTN4, RAD21, SFRP2, DMXL2, HOMER1,
NFIB, ELMOD2, OSBPL3, LDB3, SSBP3, TCF12, ARPP21, BMPR2, JAG1, MBNL2, LINGO1, PABPC1L2A, MAML1, GNS, CEP85L, PABPC1L2B, ANK3, SNX24, GPHN, DBH, INVS, SMARCD1, KDM2A, ZNRF3, TSC22D2,
MEIS2, PLEKHA6, TCF4, KLHL15, MAP2K4, WEE1, FAM76A, ZC3H6, KMT5A, ZNF664, SMAD5, HIF1AN, PGK1, HMGB1, SIPA1L2, BUB3, PHKA2, FBN1, SLC18A2, KHDC4, ZRANB2, PIGK, RCE1, USP31, TRA2B,
EYA3, WAC, ERBB3, FSTL4, DUSP16, CTNND1, SLC25A4, HNRNPA3, LHFPL2, ULK2, MAP3K2, NUDT11, NYAP2, PTBP2, SEL1L, SCRN1, KCNJ2, MED12L, IRF6, C1GALT1, NR3C1, RASAL2, RSBN1, KNDC1, PRKAR1A,
INO80D, LSM8, ACER3, CCNT2, ANK1, MBNL1, SYT1, NRAS, EEF2K, ZNF740, ZBTB33, STK4, GATAD2B, GABRB2, ST8SIA1, DCC, NSD1, HOOK3, SLC7A14

Link: http://www.targetscan.org/cgi-bin/targetscan/vert_70/targetscan.cgi?mirg=hsa-miR-4661-5p
